nucleoside transmembrane transporter activity
Candida albicans SC5314, Gene Ontology annotations

Enables the transfer of a nucleoside, a nucleobase linked to either beta-D-ribofuranose (ribonucleoside) or 2-deoxy-beta-D-ribofuranose, (a deoxyribonucleotide) from one side of a membrane to the other.

Identifier: GO:0005337
Parent terms: is a nucleobase-containing compound transmembrane transporter activity; is a carbohydrate derivative transmembrane transporter activity
Child terms with annotated genes: nucleoside:sodium symporter activity (1); nucleoside transmembrane transporter activity, against a concentration gradient (1); nucleoside:proton symporter activity (1); nicotinamide riboside transmembrane transporter activity (1)
Aspect: molecular function
Evidence codes: IBA biological aspect of ancestor

Genes annotated directly (1):
- CNT (Cntp): enables, IBA

Further genes annotated to more specific terms (2):
CAALFM_C400680WA, NUP
